Organism: Homo sapiens
Source: Enrichr
Each entry lists substrates of a kinase.

BDKRB2 (GRK4)
IRAK2, IRAK1 (IRAK3)
FLT4, KDR, PFN1 (KDR)
BUB3, CDC20 (BUB1)
TNF (PDIK1L)
PXN, STAT3, EPHB1 (EPHB1)
PTPN1, C9orf78, LBR, ABL1, PRICKLE2 (CLK1)
TBXA2R, OPRK1, BDKRB2, OPRM1, SSTR2, CCR5 (ADRBK2)
YWHAG, YAP1, SNAI1 (LATS2)
EPHB6 (EPHB6)
JUN, MAPK15 (MAPK15)
BRAF, TBX3 (AKT3)
CREB1 (TSSK4)
NGEF, EPHA4 (EPHA4)
EP300, CAMK1, EIF4G3, ACACA (CAMK1G)
SHC1, GAB1, MET, MST1R, PTK2 (MET)
LTB4R, GRK6, CXCR4, BDKRB2, NHERF1, SNCA (GRK6)
BAD (PAK7)
CDK5 (GAK)
MAP3K2, RIPK4, MAPK3, MAPK1 (MAP3K2)
LAT2, PDGFRB, STAT1, KIT, SH3BP2, FLT3 (KIT)
FGR, SRC, CSNK2A1, HCLS1, PLD2, SNCA, PTK2 (FGR)
SMAD2, TDP2 (ACVR1B)
DAPK2, DAPK1, CAMKK2, STX1A (DAPK2)
GTF2A1, TP53 (TAF1)
HDAC5, CDKN1B, HNF1A, CDKN1A, CCND1, H3-3A, DYRK1B, SF3B1 (DYRK1B)
ERBB4, TXNRD1, SPRY4, GAST, EGFR (ERBB4)
STK10, PPP1R2, CRTC2, MITF, MARK3, CDC25C (MARK3)
NEK8 (NEK8)
TP53 (TP53RK)
TGFBR1 (AMHR2)
STK17B (STK17B)
MEF2C, KAT5, PBK (CCNB1)
CNKSR1, KSR1, CNKSR11, NME1 (NME1)
CRTC2 (MARK4)
H3C1 (AURKC)
BRCA1 (TRRAP)
PTPN1 (CLK2)
CLDN4, EPHA2 (EPHA2)
AKT1, PDK1 (PKN2)

Collection: KEA 2015
